microRNA set: positive regulation of blood vessel branching (GO:1905555)
Species: Homo sapiens
Database: miEAA, GO Annotations indirect mature

microRNAs (65):
- hsa-miR-1207-5p
- hsa-miR-1229-3p
- hsa-miR-124-3p
- hsa-miR-1324
- hsa-miR-1343-5p
- hsa-miR-17-5p
- hsa-miR-185-3p
- hsa-miR-218-5p
- hsa-miR-3126-5p
- hsa-miR-3150a-3p
- hsa-miR-3151-5p
- hsa-miR-3166
- hsa-miR-3175
- hsa-miR-320a-3p
- hsa-miR-320b
- hsa-miR-320c
- hsa-miR-320d
- hsa-miR-34a-5p
- hsa-miR-3714
- hsa-miR-4253
- hsa-miR-4278
- hsa-miR-4283
- hsa-miR-4429
- hsa-miR-4456
- hsa-miR-4468
- hsa-miR-4489
- hsa-miR-4492
- hsa-miR-4498
- hsa-miR-4505
- hsa-miR-4651
- hsa-miR-4667-5p
- hsa-miR-4700-5p
- hsa-miR-4731-5p
- hsa-miR-4761-3p
- hsa-miR-4763-3p
- hsa-miR-5001-5p
- hsa-miR-541-3p
- hsa-miR-5787
- hsa-miR-605-3p
- hsa-miR-608
- hsa-miR-6132
- hsa-miR-654-5p
- hsa-miR-6756-5p
- hsa-miR-6763-5p
- hsa-miR-6766-5p
- hsa-miR-6769a-5p
- hsa-miR-6769b-5p
- hsa-miR-6782-5p
- hsa-miR-6789-5p
- hsa-miR-6808-5p
- hsa-miR-6824-5p
- hsa-miR-6825-5p
- hsa-miR-6836-5p
- hsa-miR-6862-5p
- hsa-miR-6873-5p
- hsa-miR-6875-5p
- hsa-miR-6893-5p
- hsa-miR-762
- hsa-miR-7845-5p
- hsa-miR-8089
- hsa-miR-9-3p
- hsa-miR-92a-2-5p
- hsa-miR-92b-3p
- hsa-miR-939-5p
- hsa-miR-940
